gamma-tubulin complex localization
Homo sapiens, Gene Ontology annotations

Any process in which a gamma-tubulin complex is transported to, or maintained in, a specific location.

Identifier: GO:0033566
Synonyms: establishment and maintenance of gamma-tubulin complex localization; gamma-tubulin complex localisation
Parent terms: is a protein-containing complex localization
Aspect: biological process
Evidence codes: IEA electronic annotation; IMP mutant phenotype

Genes annotated directly (3):
- ZNF365 (zinc finger protein 365): acts upstream of or within, IMP PMID:16617106
- CEP72 (centrosomal protein 72): involved in, IMP PMID:19536135
- MZT1 (mitotic spindle organizing protein 1): involved in, IMP PMID:20360068; IEA
